increased hepatocyte proliferation
Mus musculus (genes given as human orthologs), Harmonizome dataset MPO Gene-Phenotype Associations

increase in the expansion rate of the hepatocyte cell population by cell division (Mammalian Phenotype Ontology, MP_0003893)

Link: http://www.informatics.jax.org/searches/Phat.cgi?id=MP:0003893
Set type: phenotype
Association: gene-phenotype associations from phenotyping studies of knockout mice
Measurement: association by various assays depending on phenotype

Genes (11):
- HNF1A (HNF1 homeobox A)
- ENTPD5 (ectonucleoside triphosphate diphosphohydrolase 5)
- NR1H4 (nuclear receptor subfamily 1 group H member 4)
- IFNGR1 (interferon gamma receptor 1)
- NCOA5 (nuclear receptor coactivator 5)
- PLG (plasminogen)
- SEC61A1 (SEC61 translocon subunit alpha 1)
- TGFBR2 (transforming growth factor beta receptor 2)
- TRIM24 (tripartite motif containing 24)
- COL1A1 (collagen type I alpha 1 chain)
- IGF2 (insulin like growth factor 2)
